# Sertoli cell development (GO:0060009)

Organism: Rattus norvegicus
Source: miEAA, GO Annotations indirect mature

microRNAs (1):
rno-miR-101a-3p
